# Partial Agenesis of Corpus Callosum

Organism: Rattus norvegicus
Source: Rat Genome Database disease ontology annotations
Evidence codes: ISO sequence orthology

Genes annotated directly (13):
- Ankle2 (ankyrin repeat and LEM domain containing 2): ISO from ClinVar PMID:25259927
- Atrx (ATRX, chromatin remodeler): ISO from ClinVar PMID:25741868
- Dcc (DCC netrin 1 receptor): ISO from ClinVar PMID:25741868
- Ddx3x (DEAD-box helicase 3, X-linked): ISO from ClinVar PMID:12535527
- Fgfr2 (fibroblast growth factor receptor 2): ISO from ClinVar PMID:11390973
- Foxg1 (forkhead box G1): ISO from ClinVar PMID:19578037
- Hcfc1 (host cell factor C1): ISO from ClinVar PMID:28492532
- Kat6a (lysine acetyltransferase 6A): ISO from ClinVar PMID:17374998
- Klhl7 (kelch-like family member 7): ISO from ClinVar PMID:25741868
- Ptpn11 (protein tyrosine phosphatase, non-receptor type 11): ISO from ClinVar PMID:11992261
- Smarca4 (SWI/SNF related BAF chromatin remodeling complex subunit ATPase 4): ISO from ClinVar PMID:25741868
- Taf8 (TATA-box binding protein associated factor 8): ISO from ClinVar PMID:25741868
- Tuba1a (tubulin, alpha 1A): ISO from ClinVar PMID:25741868

Genes annotated directly: ISO from ClinVar (6):
Ctcf Kdm5b Puf60 Shh Zeb2 Zic1

Further genes annotated to more specific terms (1):
- L1cam (L1 cell adhesion molecule)

Identifier: DOID:9007462
Synonyms: Partial Agenesis of the Corpus Callosum
Parent terms: is a Agenesis of Corpus Callosum
Child terms with annotated genes: Partial Agenesis of Corpus Callosum, X-Linked (1)
